Seckel Syndrome
Homo sapiens, Enrichr library GeDiPNet 2023

Set type: genes associated with a disease
Resource: http://gedipnet.bicnirrh.res.in/

Genes (25):
ATR, ATRIP, CDC6, CDT1, CENPE, CENPF, CEP152, CEP63, CPAP, DNA2, DNMT3A, GMNN, IGF1, LIG4, NIN, NSMCE2, ORC1, ORC4, ORC6, PCNT, PLK4, RBBP8, TRAIP, WDR4, XRCC4
